Loeys-Dietz syndrome 4
Mus musculus, Alliance of Genome Resources disease annotations

A Loeys-Dietz syndrome that has material basis in heterozygous mutation in the TGFB2 gene on chromosome 1q41.

Identifier: DOID:0070233
Synonyms: Aneurysm, aortic and cerebral, with arterial tortuosity and skeletal manifestations; LDS4
Parent terms: is a Loeys-Dietz syndrome
Evidence codes: IEA electronic annotation

Associated genes (1):
- Tgfb2 (transforming growth factor, beta 2): implicated via orthology, IEA based on TGFB2 (Hsa)
